# BL8517 (CKAP2L)

Organism: Homo sapiens
Source: Harmonizome dataset NURSA Protein Complexes
Set type: protein complex
Association: protein-protein complex associations by identification of protein in complex recovered using IP-MS
Measurement: protein complex by immuno-precipitation followed by mass spectrometry

Genes (389):
EIF3H, ACTG2, CEP97, KNSTRN, TRA2A, IPO5, FLNB, PYCR1, MAP4, EIF4G1, HNRNPH1, OTUD4, HNRNPF, CLNS1A, STRAP, CIT, EIF4A2, TBL3, SF3B1, EIF3F, PML, EIF3CL, MATR3, CCT8, CDC5L,
ARHGAP1, SMARCB1, DEK, HSPD1, SMARCA4, DDX39A, IPO9, FLNA, PLOD2, CPLANE1, TUBA3E, SCAF4, YWHAZ, SNRPA1, ABHD18, LARS1, SEPTIN9, EIF3C, PYGL, ARID4B, DDX21, DSP, KIF14, UBA5, PCBP1,
GLYR1, TUBB6, PRPF40A, RBM15, TCOF1, HSP90AB1, CCT2, PHF8, CCDC124, U2AF1, HNRNPU, RAVER1, MYOF, PRRC2B, SAR1A, OXSR1, FSCB, KIF23, ENO1, WRNIP1, PFKL, PCBP2, WASL, HDAC1, ATP6V1A,
MTCL2, CNOT7, SF3A1, SNRNP70, TAF6, GBF1, YWHAQ, BRMS1, HSPA2, CAPNS1, LMNA, MRE11, ARID2, RPS8, EIF3I, RAB1A, KPNA1, HNRNPR, H2BC10, NBN, PHGDH, TCEAL1, EIF2A, RPL7, SMARCE1,
ARID1B, NPM1, TPR, NUP93, TRIP13, CNOT2, HNRNPM, PSMG1, MAPRE1, EIF3B, RPS3A, CSE1L, PSMD5, SAP130, NUMA1, NR2F6, CPAP, RBM28, MED4, TUBB3, ALDOA, PPP1R12C, UBE2K, PPP1R12B, TJP1,
NDRG1, EEF1G, VPS52, THSD1, EXOSC6, MAP7, EEF1A2, EPRS1, SMARCA2, PIBF1, IL36B, IQGAP1, TOP1, PA2G4, SQSTM1, TJP2, MYCBP2, RAE1, MED30, MOS, PABPC1, GTF3C1, RBBP7, HSPA8, CLASP2,
RPL19, CCT7, RCN1, SRP9, XPO1, ARFGAP2, GCN1, PSMC6, PUF60, HSPA1B, CAD, SF3B2, EIF4A3, TAGLN2, DNM2, EEF1B2, GAPDH, XIRP1, MYH2, RPLP0, HRNR, NOP2, GATAD2A, EEF1A1, SPATS2,
TUBB4B, RPS3, CCAR2, INF2, CAPZB, CYLD, RPL31, WIPF2, GEMIN5, RFC2, TUBB7P, SEPTIN2, EFTUD2, MKI67, RBBP4, ING1, DYNC1H1, RPS4X, CDC37, PFKP, EXOSC10, EPS15L1, TUBA1B, CASP7, S100P,
BABAM1, NSF, GPN1, TOP2B, EXOSC9, RACGAP1, EIF3M, YBX1, EIF3E, CBLL1, NOC3L, MAP2K2, GTF2I, ITSN1, PATL1, POLD1, DDX46, DDX17, GEMIN4, HSPA1A, DDX20, SMN1, YWHAE, RFC4, DCD,
RPL21, RBM10, AHNAK, RIF1, VIM, MSH2, WNK1, EIF4A1, ACTB, H2AZ2, TCP1, HSPA1L, TANC1, FBXO45, MLLT1, MED20, CACYBP, SMC4, API5, PYGB, TAF10, CDK9, CLASP1, IARS1, VARS1,
PSMC2, GOLGA2, PBRM1, PPP1R12A, SNRNP40, DZIP3, SAMHD1, KPNB1, SMC3, HDAC2, BSN, PFN1, EIF3D, NACC1, WTAP, NMNAT1, KIF2C, TARDBP, EIF2S1, ACTG1, CCT5, DRG1, SIN3A, SPTY2D1, DNAJA1,
RUVBL2, RPL14, PRDX1, SFPQ, CLINT1, SMARCD2, MCM7, U2AF2, GEMIN6, HSPA5, SF3B3, DPF2, FNBP1, CCT4, C18orf63, C4B, RFC5, SNRPF, PLOD3, C22orf23, ELOA, DYNC1I2, FASN, RFC3, BRD7,
RPA1, POLDIP3, CDK11B, SNRPB, NUP153, NUDC, SEC16A, SEPSECS, SHC1, USO1, SEC31B, FIS1, TUBA1C, DNAH1, DARS1, ALYREF, EIF3A, PLIN3, HSPA6, KIFC1, FHL3, MAD1L1, RUVBL1, PRPF8, RPL8,
EIF3K, DCTN1, SASS6, H1-10, SMC2, HSP90AA1, NUP214, ARCN1, CEP20, RBM25, ANXA2, EEF1D, MAP3K2, EIF3L, EIF4B, ANKHD1-EIF4EBP3, CUL2, IGFBP3, HSP90B1, SNRNP200, ZC3HAV1, PTBP1, SMARCD1, TUBA4A, SUDS3,
DDX27, TUBB2A, ACTL6A, RPL13, ARID1A, TUBB, CEP295, ZC3H13, LIG3, PABPC4, TAF5, PRKAR2A, RAD50, RARS1, MOB1A, PYCR2, DCTN2, TRMO, PCNT, HNRNPK, AFF4, TOP2A, CCT6A, NUCLEOLIN, KPNA2,
HSPB1, RPS2, TBC1D15, MED13L, PARP1, RBM39, MSH6, SYNE1, RPL13A, SMARCC2, EBNA1BP2, EIF3G, SMARCD3, DDIT4
